TBX1 (T-box transcription factor 1)
Homo sapiens, ChEA3 tissue library, breast

Content: genes co-expressed with the factor in samples of this tissue

Co-expressed genes (300):
SH2B2, HSF1, SEPTIN5, ZFTRAF1, PTP4A3, BOP1, SHARPIN, ADCK5, GRAMD1A, SCRIB, PPP1R16A, CPSF1, GLI4, OPLAH, MIIP, MAP3K10, DHX34, TRABD, TCF7L1, ENO1P1, KIFC2, ZC3H3, FBXL6, HGS, RP11-385M4.2,
SEC63P2, PARP10, PNRC2P1, GSDMD, RFNG, TNK2, HAUS5, LINGO1, NPM1P32, NRBP2, MED25, AC068044.1, MROH1, ZNF775, CYCSP35, HDAC10, CIMAP1B, ZDHHC8, GAK, CEP131, LZTR1, DUS1L, C1orf159, FASTK, GPAA1,
FAAP100, KB-1073A2.1, TRMT2A, ACTG1P19, TONSL, KAT2A, SPPL2B, TYMP, ARHGAP39, MIB2, USP21, TSNARE1, ZNF469, PKD1P6, PCDH17, LMF2, EHMT2, LZTS2, MARCKSL1, PPP1R12C, TBCD, TCIRG1, DGKZ, MCRIP1, ARHGEF10L,
CHKB, ARHGEF19, GPSM1, CDK18, GLP2R, PAK4, PLXNB3, MEX3A, DNAJB5P1, CHTF18, USF1, TUBGCP6, RP11-15B24.5, HDAC6, ZNF865, TECPR1, RP11-597G23.1, MAP1S, INPP5E, TBKBP1, RHBDF2, CNGB1, SMO, SF3A2, SAMD4B,
CAPN15, PIDD1, DGAT1, DMPK, BARX1, BGN, SAP25, INTS11, B4GALNT4, PTOV1, TMC6, WASH6P, TMEM259, RECQL4, FES, KMT2B, NUMBL, FBRSL1, GPS1, SLC12A7, SNAPC4, EVPL, SLC2A4RG, FOXP4, CTBP1,
HEXD, CAGE1, RHOT2, PLEKHN1, SYMPK, LRRC45, WASH7P, ZSCAN18, PI4KAP2, PALD1, ACAP3, CAPN10, MXRA8, CCHCR1, ZNF692, ZMIZ2, SGSM3, LIME1, RAB3IL1, MDFI, DIPK1B, THBS3, TSPOAP1, BMS1P7, CH17-212P11.8,
GDI1, WDR90, PI4KAP1, SCX, TAFAZZIN, ANKRD13D, SLC52A2, SLC38A9, IRF3, POPDC2, PIGQ, RHPN1, FAM193B, ATG16L2, ARFGAP1, WASH2P, ZNF444, IRF7, ZNF358, ALPL, NCOR2, ADGRB1, EN1, ABHD17A, ADAMTS13,
ARHGAP33, TOP3B, WASHC1, PIP5K1C, CLCN7, NES, MAP2K7, CCDC106, SCAF1, GTF2IRD1, DNM1, TMEM175, OBSCN, CLASRP, IGSF8, SCAMP4, GGA1, ZFP41, EFS, ELAVL3, CHKB-CPT1B, ZNF316, FZR1, PLEKHH3, RP11-514P8.6,
SIX5, TEPSIN, MTND4LP31, DDX11, TMEM86B, P3H3, LRCH4, BICRA, ATAD3B, AGAP6, ARSA, IGKJ1, RP11-1212A22.1, POLRMT, SUPT5H, OLFM2, NPIPA1, TEAD3, CPT1B, ANKRD11, PCED1A, AC091493.1, FGD1, TRIM47, ATP13A1,
CPTP, QRICH2, BAHCC1, XAB2, KAT8, MAPK8IP3, RASD2, USP9YP19, SHC2, MYO9B, FN3K, NPIPB3, RP4-775C13.2, OPRK1, UBE2O, ATN1, OR7E126P, CDC42EP1, DVL1, OGFR, CABIN1, GNPTAB, MUM1, RP11-507M3.1, PRICKLE3,
IGSF9, ASAP3, RP11-284H12.1, AHDC1, ZNF886P, ADAMTS7, APBA3, MAP1LC3A, SEMA6C, ADAMTS10, RP11-419C5.3, MGRN1, PKD1, MTSS2, ARHGEF1, SRRT, RP11-386D6.3, TRAPPC2P5, SLC38A10, PRR5, DMAP1, SIN3B, FBXO46, IDUA, RP11-351N4.4,
PNKP, TAF1C, STK25, LRP3, EPHB3, GAA, MAP3K6, PPP6R2, SULT1A3, SFI1, RGS14, ZNF213, TBC1D17, TP53I13, MAST2, RENBP, CTA-21C21.1, B4GALT2, ARHGAP4, ANKRD13B, SOX4, PLXNA3, LSP1, INTS1, LCAT
